microRNA set: odontoblast differentiation (GO:0071895)
Species: Homo sapiens
Database: miEAA, GO Annotations indirect mature

microRNAs (177):
hsa-miR-208a-3p, hsa-miR-6875-5p, hsa-miR-877-5p, hsa-miR-708-5p, hsa-miR-7854-3p, hsa-miR-520d-3p, hsa-miR-25-3p, hsa-miR-8064, hsa-miR-27b-3p, hsa-miR-126-5p, hsa-miR-6127, hsa-miR-320b, hsa-miR-6797-5p, hsa-miR-20b-5p, hsa-miR-6859-5p, hsa-miR-30d-5p, hsa-miR-186-5p, hsa-miR-6515-5p, hsa-miR-519b-3p, hsa-miR-4719, hsa-miR-6869-5p, hsa-miR-34a-5p, hsa-miR-26a-5p, hsa-miR-4796-3p, hsa-miR-15a-5p,
hsa-miR-520b-3p, hsa-miR-520a-3p, hsa-miR-7112-3p, hsa-miR-196b-5p, hsa-miR-132-3p, hsa-miR-4499, hsa-miR-627-3p, hsa-miR-6133, hsa-miR-302b-3p, hsa-miR-488-3p, hsa-miR-324-3p, hsa-miR-23a-3p, hsa-miR-8085, hsa-miR-3125, hsa-miR-3688-3p, hsa-miR-526b-3p, hsa-miR-455-3p, hsa-miR-3609, hsa-miR-1297, hsa-miR-16-5p, hsa-miR-93-5p, hsa-miR-181c-5p, hsa-miR-320a-3p, hsa-miR-487a-3p, hsa-miR-519d-3p,
hsa-miR-330-3p, hsa-miR-195-5p, hsa-miR-142-5p, hsa-miR-4282, hsa-miR-154-3p, hsa-miR-17-5p, hsa-miR-486-3p, hsa-miR-27a-3p, hsa-miR-302d-3p, hsa-miR-298, hsa-miR-151a-3p, hsa-miR-6760-5p, hsa-miR-5681a, hsa-miR-4538, hsa-miR-92a-1-5p, hsa-miR-423-5p, hsa-miR-107, hsa-miR-15b-5p, hsa-miR-217-5p, hsa-miR-130a-5p, hsa-miR-181b-5p, hsa-miR-181a-5p, hsa-miR-519a-3p, hsa-miR-641, hsa-miR-4482-3p,
hsa-miR-222-3p, hsa-miR-193b-3p, hsa-miR-363-3p, hsa-miR-4303, hsa-let-7b-5p, hsa-miR-9-5p, hsa-miR-181d-5p, hsa-miR-6892-5p, hsa-miR-106a-5p, hsa-miR-6770-5p, hsa-miR-2682-3p, hsa-miR-200c-3p, hsa-miR-92b-3p, hsa-miR-5186, hsa-miR-4293, hsa-miR-26b-5p, hsa-miR-4465, hsa-miR-520e-3p, hsa-miR-4310, hsa-miR-208b-3p, hsa-miR-4649-3p, hsa-miR-4510, hsa-miR-620, hsa-miR-7159-3p, hsa-miR-20a-5p,
hsa-miR-4760-3p, hsa-miR-373-3p, hsa-miR-4463, hsa-miR-32-5p, hsa-miR-6750-5p, hsa-miR-4688, hsa-miR-6129, hsa-miR-6822-5p, hsa-miR-4795-3p, hsa-miR-3617-5p, hsa-miR-4475, hsa-miR-6134, hsa-miR-6124, hsa-miR-7157-5p, hsa-miR-106b-5p, hsa-miR-23c, hsa-miR-23b-3p, hsa-miR-562, hsa-miR-4251, hsa-miR-935, hsa-miR-369-3p, hsa-miR-519c-3p, hsa-miR-6866-5p, hsa-miR-1249-5p, hsa-miR-548au-3p,
hsa-miR-6130, hsa-miR-3126-5p, hsa-miR-505-3p, hsa-miR-5007-3p, hsa-miR-4711-5p, hsa-miR-4443, hsa-miR-510-3p, hsa-miR-18a-3p, hsa-miR-615-3p, hsa-miR-6781-3p, hsa-miR-302e, hsa-miR-432-5p, hsa-miR-513a-5p, hsa-miR-6077, hsa-miR-4732-5p, hsa-miR-196a-5p, hsa-miR-6743-5p, hsa-miR-520c-3p, hsa-miR-380-3p, hsa-miR-8084, hsa-miR-5697, hsa-miR-1827, hsa-miR-1270, hsa-miR-6731-5p, hsa-miR-545-3p,
hsa-miR-429, hsa-miR-4683, hsa-miR-92a-3p, hsa-miR-302c-3p, hsa-miR-200b-3p, hsa-miR-1253, hsa-miR-4471, hsa-miR-1180-3p, hsa-miR-320c, hsa-miR-3916, hsa-miR-544b, hsa-miR-7162-3p, hsa-miR-484, hsa-miR-372-3p, hsa-miR-367-3p, hsa-miR-8059, hsa-miR-302a-3p, hsa-miR-6807-3p, hsa-miR-6834-5p, hsa-miR-7-5p, hsa-miR-5590-3p, hsa-miR-548ah-5p, hsa-miR-324-5p, hsa-miR-185-5p, hsa-miR-4453,
hsa-miR-3148, hsa-miR-411-5p
